Gene list: response to metal ion (GO:0010038)
Species: Caenorhabditis elegans
Database: WormEnrichr library GO Biological Process AutoRIF
Set type: genes linked to the term through PubMed papers that mention both

Genes (51):
gcy-18 lin-35 glit-1 ftn-2 daf-16 hif-1 osm-9 egl-1 tax-4 gur-3 hsp-16.1 ced-9 casy-1 maco-1 egl-38 nca-2 ttx-3 hlh-29 fsn-1 alfa-1 F46C5.9 lim-7 pde-2 nurf-1 egl-19
tsp-17 gcy-23 pde-1 ref-1 hsp-16.2 rme-8 ftn-1 hsp-60 hlh-30 skn-1 smf-1 sod-1 ced-13 lite-1 crt-1 unc-77 sir-2.1 smf-2 cup-5 oxi-1 hmg-1.2 gcy-8 rme-1 rme-6 glo-1
prdx-2
